Set: MP_ABNORMAL_B_1_B_CELL_MORPHOLOGY
Species: Mus musculus
Database: MSigDB 2026.2.Mm, Mammalian Phenotype Ontology
Description: any structural anomaly of the subset of B cells found predominantly in the peritoneum, pleural cavities, and spleen, and are enriched for self-reactivity; B-1 B cells are thought to be the primary source of natural IgM immunoglobulin, that is, IgM produced in large quantities without prior antigenic stimulation and generally reactive against various microorganisms, as well as the source of T-independent IgA immunoglobulin in the mucosal areas
Exact source: MP:0004940

Members (116):
Aldh1l2 Arhgap17 Arhgef1 Arid3a Atm Atp11c Avpr1a Bach2 Bank1 Bcl10 Bcl3 Blnk Bst1 Btk Card11 Ccr6 Cd19 Cd22 Cd6 Cd72 Cd79a Cd79b Cd81 Cdh17 Cr2
Cxcl13 Cyld Dapp1 Dclre1c Diaph1 Dicer1 Dll1 Dock2 Dock8 Ebf1 Elmo1 Ets1 Fcmr Fgfr4 Fnip1 Gimap1 Gimap5 Gt(ROSA)26Sor Hax1 Ighm Igll1 Ikzf1 Il5 Il5ra Il6st
Il7r Inpp5d Irf1 Irf8 Itgb2 Jak3 Klhl14 Klhl6 Lmbr1l Lnx1 Lta Ltbr Lyn Malt1 Mir150 Ms4a1 Myb Nedd9 Nfkb1 Nfkb2 Nfkbid Niban3 Nlrp1a Notch2 Pax5
Pdcd1 Pepd Pfdn1 Pik3ap1 Pik3cd Pik3r1 Pirb Plcg2 Plcl2 Pld4 Pnp Pou2f2 Prkcb Prkdc Ptpn2 Ptpn6 Ptprc Rac2 Rasgrp1 Rel Rorc Samsn1 Sema4d Sfn Sh2b2
Sh3bp2 Siglecg Spi1 Spns2 Sppl2a Stat1 Stk4 Tg Themis Tlr8 Tnip1 Vav1 Wbp1l Xrcc5 Zeb1 Zfp574
